Set: MP:0000490 abnormal crypts of Lieberkuhn morphology
Species: Mus musculus
Database: Enrichr library MGI Mammalian Phenotype 2017
Set type: genes associated with a phenotype

Genes (30):
Epcam, Il10, Polg, E2f4, Trp53inp1, Tcf7l2, Nkx2-3, Il4ra, Pglyrp3, Ctsd, Slc19a1, Nr5a2, Pglyrp2, Sgo1, Pot1b, Tert, Was, Ephb2, Tff2, Apc, Ttll3, Spdef, Foxl1, Ppargc1a, Runx3,
Il10rb, Nuak2, B3gnt6, Pglyrp1, Folr1
